Organism: Caenorhabditis elegans
Source: WormBase anatomy annotations

Genes expressed here (5):
- ced-3 (Cell death protein 3 subunit p17): WBPaper00048973
- hcp-3 (Histone H3-like centromeric protein hcp-3): uncertain, WBPaper00005281
- egl-18 (Putative transcription factor egl-18): WBPaper00004833
- egl-1 (Programmed cell death activator egl-1): WBPaper00006120
- elt-6 (Transcription factor elt-6): WBPaper00004833

Structure: ABaraapppaad
embryonic cell
Identifier: WBbt:0006322
Parent terms: is a apoptotic cell; is a embryonic cell
